PMC7488620 F7
Homo sapiens, Enrichr library PFOCR Pathways 2023

Study: PMC7488620
Set type: genes read from a pathway figure of a published paper
Resource: https://pfocr.wikipathways.org/

Genes (29):
ARR3, CNGA1, GNAT1, GNAT2, GNB1, GNB3, GNB5, GNGT2, GRK1, GUCA1A, GUCA1B, GUCY1A1, GUCY1B1, GUCY2D, GUCY2EP, GUCY2F, NACA, OPN1SW, PDC, PDE6B, PDE6C, PDE6D, PRKACA, PRKACB, RCVRN,
RGS9, RGS9BP, RHO, SAG
